# malonyl-CoA biosynthetic process

Organism: Drosophila melanogaster
Source: Gene Ontology annotations
Aspect: biological process
Evidence codes: IEA electronic annotation

The chemical reactions and pathways resulting in the formation of malonyl-CoA, the S-malonyl derivative of coenzyme A.

Genes annotated directly (1):
- ACC (Acetyl-CoA carboxylase): involved in, IEA

Identifier: GO:2001295
Synonyms: malonyl-CoA anabolism; malonyl-CoA biosynthesis; malonyl-CoA formation; malonyl-CoA synthesis
Parent terms: is a acyl-CoA biosynthetic process; is a malonyl-CoA metabolic process
